# hypertrophic cardiomyopathy 8

Organism: Caenorhabditis elegans
Source: Alliance of Genome Resources disease annotations
Evidence codes: IEA electronic annotation

A familial hypertrophic cardiomyopathy that has material basis in homozygous or heterozygous mutation in the MYL3 gene.

Associated genes (1):
- mlc-5 (Myosin-2 essential light chain): implicated via orthology, IEA based on MYL3 (Hsa)

Identifier: DOID:0110314
Synonyms: cardiomyopathy, familial hypertrophic, 8; cardiomyopathy hypertrophic mid-left ventricular chamber type 1; CMH8
Parent terms: is a familial hypertrophic cardiomyopathy
